Pneumococcal Infections
Rattus norvegicus, Rat Genome Database disease ontology annotations

Infections with bacteria of the species STREPTOCOCCUS PNEUMONIAE.

Identifier: DOID:9000989
Synonyms: Pneumococcal Infection; Streptococcus pneumoniae Infection; Streptococcus pneumoniae Infections
Parent terms: is a Streptococcal Infections
Child terms with annotated genes: Pneumococcal Meningitis (23); Pneumococcal Pneumonia (35)
Evidence codes: ISO sequence orthology

Genes annotated directly (6):
- Cfh (complement factor H): ISO PMID:26802141 | exacerbates, ISO PMID:26802141
- Il17a (interleukin 17A): susceptibility, ISO PMID:20437253
- Il27 (interleukin 27): ISO PMID:24408967
- Nfkbia (NFKB inhibitor alpha): susceptibility, ISO PMID:17463416; ISO PMID:29407193
- Tirap (TIR domain containing adaptor protein): ISO from CTD PMID:17322885
- Tlr9 (toll-like receptor 9): ISO PMID:17004992

Further genes annotated to more specific terms (52):
- Adam17 (ADAM metallopeptidase domain 17)
- Aicda (activation-induced cytidine deaminase)
- Alox5 (arachidonate 5-lipoxygenase)
- Aqp4 (aquaporin 4)
- Atm (ATM serine/threonine kinase)
- Btk (Bruton tyrosine kinase)
- C3 (complement C3)
- C5 (complement C5)
- Camp (cathelicidin antimicrobial peptide)
- Ccl5 (C-C motif chemokine ligand 5)
- Cd14 (CD14 molecule)
- Chi3l1 (chitinase 3 like 1)
- Crhr1 (corticotropin releasing hormone receptor 1)
- Crhr2 (corticotropin releasing hormone receptor 2)
- Crp (C-reactive protein)
- Cxcl1 (C-X-C motif chemokine ligand 1)
- Cxcl9 (C-X-C motif chemokine ligand 9)
- Cysltr1 (cysteinyl leukotriene receptor 1)
- Cysltr2 (cysteinyl leukotriene receptor 2)
- Defb5 (defensin beta 5)
- Hmox1 (heme oxygenase 1)
- Hp (haptoglobin)
- Ido1 (indoleamine 2,3-dioxygenase 1)
- Il15 (interleukin 15)
- Il15ra (interleukin 15 receptor subunit alpha)
- Il18 (interleukin 18)
- Il6 (interleukin 6)
- Irak4 (interleukin-1 receptor-associated kinase 4)
- Lep (leptin)
- Lepr (leptin receptor)
- Lgals3 (galectin 3)
- Lgals9 (galectin 9)
- Mapk1 (mitogen activated protein kinase 1)
- Mapk3 (mitogen activated protein kinase 3)
- Marco (macrophage receptor with collagenous structure)
- Masp2 (MBL associated serine protease 2)
- Mbl2 (mannose binding lectin 2)
- Mmp2 (matrix metallopeptidase 2)
- Mmp9 (matrix metallopeptidase 9)
- Nod2 (nucleotide-binding oligomerization domain containing 2)
- Nos2 (nitric oxide synthase 2)
- Ntrk2 (neurotrophic receptor tyrosine kinase 2)
- Pten (phosphatase and tensin homolog)
- Rela (RELA proto-oncogene, NF-kB subunit)
- Serping1 (serpin family G member 1)
- Sftpd (surfactant protein D)
- Sirt1 (sirtuin 1)
- Sting1 (stimulator of interferon response cGAMP interactor 1)
- Tlr2 (toll-like receptor 2)
- Tlr4 (toll-like receptor 4)
- Tnf (tumor necrosis factor)
- Trem1 (triggering receptor expressed on myeloid cells 1)
